# transient neonatal myasthenia gravis

Organism: Homo sapiens
Source: GenCC gene-disease validity submissions

Genes (1):
- CHRNG (cholinergic receptor nicotinic gamma subunit): strong (autosomal recessive, Genomics England PanelApp)

Identifier: MONDO:0018326
